Organism: Homo sapiens
Source: Enrichr library ARCHS4 Kinases Coexp
Set type: genes whose expression correlates most with the named gene across public RNA-seq samples
Resource: http://amp.pharm.mssm.edu/archs4

Genes (299):
KCNH3, DIRAS1, RP5-1187M17.10, KCNAB2, PTK2B, PRRT2, SLC25A22, GRIN1, CDH22, NCDN, GPRC5B, TMEM130, CALN1, AGAP3, ATXN7L3, IQSEC2, PTGDS, UNC5A, CALM3, PPFIA4, KCNA2, MCF2L, SYNPR, DLGAP1, IGSF8,
TMEM178A, SCN1B, KCNC3, PHF24, ADORA1, CRTC1, DLGAP3, KLC2, MAP6D1, GABRD, HPCAL4, MAPT, DDN, PPP1R9B, TSPAN7, CEND1, OLFM1, ADGRL1, SPOCK2, NAPB, KIF5A, SLC17A7, SHANK1, ZBTB18, SLC22A17,
TLE5, SYT2, NPTX1, JPH4, RBFOX1, RUNDC3A, CLSTN1, CASKIN1, SNAP91, RIMS4, SCN4B, THRA, PI4KA, MAP1A, PRR35, SPOCK1, HCN2, CLIP3, MTSS2, PRKAR1B, RPH3A, IDS, CTIF, CBLN3, VXN,
RAB3A, AGAP2, SCN2B, KIFC2, CA11, ADGRB2, MAPK8IP2, NRXN2, PLEKHB1, GNAO1, OPCML, BRSK2, SIRPA, PRKCG, AIFM3, CHD5, PANX2, SV2B, SV2A, RAPGEF4, RAB6B, ZNF365, TIAM1, PIP5K1C, SKI,
GDI1, GALNT17, NAP1L2, CHN1, KCNA1, PRRT1, PRKCZ, NXPH3, STMN3, GABRA6, CBLN1, PKD1, CARNS1, MGAT5B, SPTBN2, GNB1, PPFIA3, MBP, KCNT1, GPR158, SYN1, STX1A, ABR, NDRG4, PLEKHM2,
GPR162, PPP3R1, HAPLN4, DAB2IP, MAG, CALY, SULT4A1, DCTN1, PSD, APBB1, ADCY1, GRM4, RAP1GAP, VAMP2, TMEM59L, RBFOX3, RAB11FIP4, GLUL, DNAJB2, DNAJC5, UNC13A, TEF, SH3GL2, LRTM2, SNPH,
KCNC1, CHRM1, TUBB4A, LMTK1, SEPTIN8, TMEM151B, SLC6A17, ATN1, ATP2B2, PCDHGC5, SNCB, SNAP25, PRKCE, ITPK1, TMOD2, MDGA1, SRCIN1, TCEAL6, SYNGR1, BSN, NRGN, MAPRE3, NYAP1, SEPTIN5, FAM131B,
KCTD2, PDXP, ATP6V1G2, CAMTA2, LYNX1, ENO2, SYT7, CBX7, CNP, ATP1A3, MAPK8IP3, GABARAPL1, ATP2B3, SCAMP5, ACAP3, TOM1L2, SYP, SEPTIN4, MAPK8IP1, HRH3, SLC6A7, PNMA8B, SLC25A23, ADAM11, CPLX2,
PSD3, JPH3, NCS1, KIF1A, AC255361.1, ABCA2, CDK5R2, MADD, BCL2L2, CCK, NISCH, TMEM151A, STX1B, STXBP1, CABP1, KCNJ4, AK5, GABRA1, FAT2, CADM3, CPLX1, GOLGA7B, ATP1B2, SYN2, KCNS1,
KBTBD11, GRAMD1B, TTBK1, KCNJ9, BRSK1, CAMK2A, CLSTN3, SLC8A2, DMTN, GAS7, DGKZ, ANKRD24, VSNL1, KNDC1, ADAM22, PNMA3, LMTK3, KCNQ2, RASGRF1, DIRAS2, GIT1, APLP1, IQSEC1, ARHGEF25, DNAJC6,
YWHAG, PAQR6, DNM1, SLC12A5, PITPNM3, MAP3K10, FBXO41, NACC2, NDRG2, TOLLIP, FAIM2, RIMS3, ARHGEF4, SPARCL1, WBP2, NPTXR, GRIN2C, KIAA0513, YWHAH, MTURN, LGI3, SYT1, ARHGDIG, PPP2R5B, PDZD4,
SPTBN4, HPCA, CNTNAP1, CAMK2B, ASPNAT, FAM168A, B3GAT1, NGEF, DLG4, KIF3C, CACNG3, SPRYD3, PPP2R2C, TPPP, SPTAN1, CALM1, IQSEC3, CAMKK1, PIP4K2B, GABBR1, RTN3, PACSIN1, FAM163B, MINK1

Gene set: CAMKK2 human kinase ARCHS4 coexpression
